PMC9538974-JCB 202111137 TableS3.xlsx-AD16 EX527 Up Genes GO BP-Unnamed 115
Homo sapiens, Enrichr library Rummagene signatures

Study: PMC9538974
Set type: gene sets mined from supplementary tables of open-access papers
Resource: https://rummagene.com/

Labelled up (20):
AGPAT3, ARID1B, ARNT2, ATP6V1H, CAMK1D, DVL2, FARP1, HIP1R, MAP3K5, MINAR1, NTNG1, PAPPA, PLCD4, RANBP9, RIMS3, SHANK1, SIPA1L3, TENM4, TIPE3, XPO1
